Gene list: GSK3B
Species: Homo sapiens
Database: Harmonizome dataset PhosphoSitePlus Substrates of Kinases
Description: glycogen synthase kinase 3 beta. The protein encoded by this gene is a serine-threonine kinase, belonging to the glycogen synthase kinase subfamily. It is involved in energy metabolism, neuronal cell development, and body pattern formation. Polymorphisms in this gene have been implicated in modifying risk of Parkinson disease, and studies in mice show that overexpression of this gene may be relevant to the pathogenesis of Alzheimer disease. Alternatively spliced transcript variants encoding different isoforms have been found for this gene.[provided by RefSeq, Sep 2009] (NCBI Entrez Gene Database, 2932)
Link: http://www.ncbi.nlm.nih.gov/gene/2932
Set type: kinase
Association: substrate-kinase associations from low-throughput or high-throughput phosphoproteomics data
Measurement: association by data aggregation

Genes (117):
MARK2, CEBPD, SMAD1, RBM38, PSEN1, CCND2, DNM1L, RICTOR, PTEN, HSF1, SFPQ, NFKB1, NIFK, TNKS, E2F1, ARHGAP31, MYBPC3, SREBF1, PGR, MAPT, BORA, BCAM, CTNND2, RCAN1, KAT5,
NEUROG2, RELA, CCND3, LPCAT1, CTNNB1, CLASP2, ESR1, HTR1B, MDM2, NR1D1, SNAI2, NFE2L2, SNAI1, FRAT1, EIF4EBP1, KLF5, BAX, MCL1, HNRNPD, MYC, BCLAF1, GPHN, RASSF1, ZBED3, MYOCD,
JUN, APC, LRP6, CREB1, PAX3, PHLPP1, ATXN3, SUFU, DROSHA, MNX1, IL33R, VHL, GYS1, NFE2L1, TP53, PDX1, NEFH, MUC1, NACA, DCX, CDC25A, SNCAIP, NFKB2, TOP2A, GCM1,
FBXO4, MYLK, CIITA, CEBPB, FOXL2, OGT, CCNE1, MYB, CDKN1A, DPYSL2, H1-5, PPP1R2, KLC2, CRY2, SPAG5, MYCL, CABYR, CDH1, BCL2L12, ADD2, CCND1, MAP1B, USF2, CDX2, MITF,
HRAS, HDAC4, GSK3B, PRKCE, JUNB, CLOCK, BCL2L1, DZIP1, DSP, CTNND1, AXIN1, PRKAA1, DPYSL3, STK38, RELB, BMAL1, NR3C1
